Cell type: Granulocyte, Eye
Species: Homo sapiens
Database: CellMarker 2.0
Cell Ontology: CL:0000094
Papers: Intraocular dendritic cells characterize HLA-B27-associated acute anterior uveitis. eLife 2021 (PMID 34783307)
Tissue: Eye
Condition: normal

Marker genes (2):
- S100A12 (S100 calcium binding protein A12): experiment (PMID 34783307)
- CD33 (CD33 molecule): experiment (PMID 34783307)
